# Parkinson's disease 23

Organism: Homo sapiens
Source: Alliance of Genome Resources disease annotations
Evidence codes: IAGP association of genotype and phenotype; IEA electronic annotation

An early-onset Parkinson disease that has material basis in homozygous or compound heterozygous mutation in the VPS13C gene on chromosome 15q22.

Associated genes (2):
- VPS13A (vacuolar protein sorting 13 homolog A): implicated via orthology, IEA based on VPS13 (Sce)
- VPS13C (vacuolar protein sorting 13 homolog C): implicated, IAGP | implicated via orthology, IEA based on VPS13 (Sce)

Identifier: DOID:0060896
Synonyms: autosomal recessive early-onset Parkinson's disease 23; autosomal recessive early-onset Parkinson disease 23; PARK23; VPS13C-related condition
Parent terms: is a autosomal recessive disease; is a early-onset Parkinson's disease
